# small bulbourethral gland

Organism: Mus musculus
Source: Mouse Genome Informatics, Mammalian Phenotype annotations of single-gene genotypes

reduced size of either of the small paired racemose (compound tubulo-alveolar) glands below the apex of the prostate in males, located posterolateral to the membranous portion of the urethra at the base of the penis, between the two layers of the fascia of the urogenital diaphragm, in the deep perineal pouch, and enclosed by transverse fibers of the sphincter urethrae membranaceae muscle

Genes whose perturbation gives this phenotype (2):
- Lhb (luteinizing hormone beta): Lhb<tm1Kmr>/Lhb<tm1Kmr> PMID:15569941
- Nkx3-1 (NK3 homeobox 1): Nkx3-1<tm1Hha>/Nkx3-1<tm1Hha> PMID:10906459

Further genes annotated to more specific terms (1):
Lhcgr

Identifier: MP:0013737
Synonyms: decreased bulbourethral gland size; reduced bulbourethral gland size; small bulbo-urethral gland; small Cowper's gland; small glandula bulbourethralis; small Mery gland
Parent terms: is a abnormal bulbourethral gland morphology
Child terms with annotated genes: bulbourethral gland hypoplasia (2)
